# retinitis pigmentosa 20

Organism: Xenopus tropicalis
Source: Alliance of Genome Resources disease annotations
Evidence codes: IEA electronic annotation

A retinitis pigmentosa that has material basis in mutation in the RPE65 gene on chromosome 1p31.

Associated genes (1):
- rpe65 (retinal pigment epithelium-specific protein 65kDa): implicated via orthology, IEA based on RPE65 (Hsa), Rpe65 (Mmu)

Identifier: DOID:0110353
Synonyms: RP20
Parent terms: is a autosomal recessive disease; is a retinitis pigmentosa
